# Sarcomeric assembly, Cardiomyocytes

Organism: Homo sapiens
Source: singleCellBase
Tissue: Cardiomyocytes

Markers, PMID 30464173 (5):
- CAPN3 (calpain 3)
- MYH6 (myosin heavy chain 6)
- NEB (nebulin)
- NKX2-5 (NK2 homeobox 5)
- RNASE2 (ribonuclease A family member 2)

Papers: Defining Human cardiac transcription factor hierarchies using integrated single-cell heterogeneity analysis
